# HMX3

Organism: Mus musculus
Source: Enrichr library JASPAR PWM Mouse 2025
Set type: genes with a predicted binding motif of a transcription factor near the promoter
Resource: https://jaspar.elixir.no/

Genes (1880):
A1bg, A1cf, A2m, A3galt2, Aadacl4, Aasdhppt, Abca8b, Abcb5, Abcb8, Abcc12, Abcf3, Abhd11, Abhd13, Abhd4, Abtb3, Acaca, Acad10, Aco1, Acot1, Acox3, Acsm1, Acsm3, Actbl2, Actl10, Actr10,
Actrt1, Adam20, Adam28, Adam7, Adamdec1, Adamts16, Adar, Adck1, Adcy8, Add3, Adgrf4, Adgrg1, Adgrg4, Adgrl4, Adh7, Adhfe1, Afap1, Aga, Agbl4, Agmo, Agr2, Agtpbp1, Agtr1a, Agtr2, Agxt,
Ahsp, Aicda, Aifm3, Akain1, Akr1b10, Alas2, Aldh1a1, Aldh4a1, Aldh7a1, Alg8, Alkal1, Alkal2, Alpk1, Alpk3, Alyref, Amigo2, Amot, Ang, Angptl1, Angptl7, Ankle1, Ankle2, Ankrd22, Ankrd31, Ankrd35,
Ankrd37, Ankrd40, Ankrd40cl, Ankrd44, Ankrd6, Ankrd61, Anks4b, Ankub1, Ano2, Ano3, Anxa10, Aoc1, Ap3b2, Ap4s1, Ap5m1, Apbb1ip, Apobec2, Apobec4, Apol6, Apol7a, Aqp4, Aqp6, Arap2, Arhgap12, Arhgap23,
Arhgap28, Arhgap29, Arhgap30, Arhgap36, Arhgap9, Arhgef7, Arl2bp, Armcx1, Arpc5, Arsj, Art4, As3mt, Asap3, Asb11, Asb12, Asb14, Asdurf, Ash2l, Aspg, Aspn, Astl, Asz1, Atad1, Atg10, Atg16l1,
Atg4a, Atg4b, Atg4c, Atoh7, Atosa, Atp11b, Atp13a3, ATP5MGL, Atp6v1c1, Atraid, Aurkaip1, Axdnd1, B3galt2, B3gnt3, B3gnt5, B4galt3, B4galt7, Baat, Bbs1, Bbs9, Bcl11b, Bcl2a1a, Bcl6, Bclaf1, Bglap,
Bhmt, Bltp3a, Bmp2k, Bmp5, Bmpr2, Bmx, Bnip3, Bop1, Borcs5, Borcs8, Bphl, Bpifc, Bpnt1, Brms1l, Bst2, Btn1a1, Bud13, C1ql2, C1qtnf1, C1qtnf7, C1ra, C1s1, C2cd5, C4a, C4bp,
Cabyr, Calhm4, Calhm5, Camk1g, Capn13, Capza1, Capzb, Carmil3, Cask, Casp1, Casp12, Catsperb, Catspere1, Cav3, Cavin4, Cbll1, Cbr4, Cby2, Ccdc106, Ccdc17, Ccdc172, Ccdc174, Ccdc178, Ccdc181, Ccdc186,
Ccdc198, Ccdc201, Ccdc32, Ccdc59, Ccdc78, CCL21, Ccl22, CCL23, Ccl27a, Ccnb2, Ccnc, Ccndbp1, Ccr1, Cct3, Cd163, Cd19, Cd200r1, Cd28, Cd300lf, Cd300lg, Cd320, Cd4, Cd53, Cd59a, Cd79a,
Cd80, Cdadc1, Cdc14a, Cdc25a, Cdc25c, Cdc42se1, Cdca8, Cdcp2, Cdh12, Cdh19, Cdh20, Cdh6, Cdh9, Cdk14, Cdk16, Cdkal1, Cdkn3, Ceacam18, CEACAM21, Cela3a, Cend1, Cenpc1, Cep128, Cep135, Cep15,
Cep295, Cep43, Cep44, Cerkl, Cert1, Ces1g, CES2, Cetn2, Cetn3, Cfap58, Cfhr1, Chaf1a, Champ1, Chchd3, Chga, Chgb, Chia1, Chic1, Chl1, Chodl, Chrm2, Chrna5, Cimip1, Cited4, Ckap5,
Cklf, Cks2, Clcnka, Cldn10, Cldn16, CLDN34, Clec10a, Clec16a, Clec2d, CLEC4C, Clec4n, Clhc1, Clint1, Clpx, Cmtr1, Cmtr2, Cndp1, Cnga1, Cnga2, Cngb3, Cnot10, Cnot11, Cntn5, Cntnap2, CNTNAP3C,
Col4a5, Colec10, Commd5, Cops2, Cops3, Cops6, Cops8, Coq6, Cort, Cox17, Cox6b1, Cox7b2, Coxfa4, Cpa1, Cpa2, Cpap, Cpne2, Cpsf6, Cpsf7, Cpt1a, Cpvl, Cracd, Crim1, Crip3, Crisp1,
Crisp3, Crtc1, Cs, Csmd3, Csrp2, Cst3, CST9L, Csta1, Cstf2t, Ctbs, Ctdsp1, Ctf1, Ctrb1, Ctsk, Ctxn2, Cubn, Cuedc2, Cul2, Cwc22, Cwc25, Cwf19l2, Cxadr, Cxcl3, Cxcl5, Cxcr1,
Cxxc4, Cyfip1, Cylc1, Cylc2, Cyld, Cyp11a1, Cyp17a1, CYP3A5, CYP4F12, CYP4F2, CYP4F8, Cyp4v3, D2hgdh, Dad1, Dand5, Dars2, Daw1, Dbf4, Dcaf17, Dcaf7, Dcakd, Dclk2, Dcph1, Dctn2, Dcx,
Ddb1, Ddi2, Ddit3, Ddit4l, Ddo, Ddr2, Ddx18, Ddx56, Defa6, DEFB103B, DEFB107A, DEFB110, DEFB116, DEFB135, DEFB136, DEFB4B, Dennd4a, Deptor, Dera, Derl1, Desi2, Dffa, Dhdh, Dhrs3, Dhrs7c,
Dhx8, Dipk1c, Dixdc1, Dkk4, Dlst, Dmac1, Dmac2, Dmap1, Dmd, Dmtf1, Dnah5, DNAH7, Dnah8, Dntt, Dock4, Dock8, Dph6, Dpp6, Dppa4, Dpt, Dpy30, Drc7, Drc8, Drd3, Drgx,
Dsg1a, Dsg3, Dsg4, Dspp, Dtd1, Dtymk, Dusp28, Dux, Dym, Dync1i2, DYNLT1, DYNLT2, E2f2, E2f4, Ear3, Ebf2, Ecd, Ece2, Echdc1, Echdc3, Eci2, Edrf1, Eef2k, Efcab14, Ehbp1,
Eif1ax, Eif2b1, Eif2d, Eif4a3, Ell2, Ell3, Elmod3, Elp2, Emc2, Eme1, Eml4, Enpp3, Enthd1, Epc1, Epdr1, Epgn, Epha3, Ephx4, Eps8, Erbb2, Erbin, Erc2, Ercc3, Ercc5, Erich5,
Ermap, Ermard, Ermn, Ero1b, Errfi1, ERVFRD-1, Esf1, Esr1, Etnppl, Evx2, Exd2, Exoc1, Exoc6, Exog, Exosc1, Exosc4, Eya1, Eya2, Ezr, F8, F9, Faim, Fam111a, Fam149b, Fam171a2,
Fam171b, Fam177a, Fam181a, Fam228b, Fam234b, FAM236B, Fam237b, FAM47E-STBD1, Fam50b, Fam53a, FAM90A19, FAM9B, Fan1, Fancc, Fanci, Fancl, Fat1, Faxdc2, Fbf1, Fbn1, Fbxl5, Fbxo46, Fbxo47, Fbxo7, Fbxo8,
Fbxw20, Fcer1a, Fcer2a, FCGR1A, Fchsd2, Fdcsp, Fer, Fezf2, Fgf10, Fgf13, Fgf7, Fgl1, Fibp, Filip1, Fkbp5, Flg2, Flii, Fmo1, Fmo4, Fndc7, Folr2, Foxn3, Foxo4, Fpr2, Frk,
Frmpd4, Fscb, Fshb, Fubp3, Fundc2, Fut8, Fuz, Fyb1, Fyn, Fyttd1, Fzd2, Gabrg2, Gal3st3, Galk2, Galm, Galnt5, Ganc, Garin1a, Gata1, Gatad1, Gatb, Gbp2, Gcfc2, Gcg, Gcnt1,
Gcnt3, Gdpd4, Gemin8, Gfral, Gimd1, Gipc1, Gjb1, Gjb2, Gjd4, Glipr1l1, Glipr1l2, Gls2, Gltpd2, Glyat, Cycs, Gmnc, Gmps, Gnat1, Gnat3, Gnrh1, Golga4, GOLGA8G, Gp2, Gp6, Gpaa1,
Gpatch3, Gpd2, Gpld1, Gpr143, Gpr157, Gpr18, Gpr183, Gpr22, Gpr52, Gpr87, Gprc6a, Gpx2, Gpx6, Gramd1c, Gramd2a, Grm5, Gsdmc, Gtf2f2, GTF2H2C, Gtf2h3, Guca1b, Gucy2c, Gsr, GYPE, Gzmb,
Gzmk, H2ab2, H2ac4, H2al3, H2ap, H2bc1, H2bc13, H2bc4, H3-4, H3Y2, H4C15, Hao1, Has2, Haus3, Haus4, Havcr1, Hax1, HBE1, Hc, Hcfc1r1, Hdac2, Hdac9, Hdgf, Hdgfl2, Hdhd5,
Hebp1, Helb, Helt, Hemk2, Hesx1, Hikeshi, Hipk4, Hjurp, HLA-DOB, Hmg20a, Hmgxb4, Hmox2, Hnf1a, Hnmt, Hnrnpc, Hnrnph2, Hnrnpm, Hook2, Hormad2, Hoxb4, Hoxb6, Hoxd11, Hoxd8, Hs3st1, Hsd17b3,
Hsd17b4, Hsd17b7, Hsd3b1, Htd2, Htr2c, Htr3b, Ibsp, Id2, Ido2, Ifi211, Ifi44, Ifi44l, Ifit1bl2, Ifit3, Ifna7, Ifnb1, Ifne, Ifrd2, Ift81, Igip, Igsf1, Iho1, Ikbkg, Ikzf2, Il10,
Il17d, Il1rapl1, Il1rl1, Il2, Il23r, Il36rn, Il5ra, Immp2l, Impg1, Inf2, Inhba, Inhca, Insig2, Ip6k1, Ipmk, Ipo9, Ippk, Iqcj, Iqcm, Irag1, Irf1, Irf5, Irgm1, ISOC2, Itga10,
Itga6, Itih5, Itm2a, Itm2c, Jagn1, Jmjd1c, Jpt2, Jsrp1, Kars1, Kbtbd11, Kbtbd7, Kcnh1, Kcnh8, Kcnmb3, Kctd18, Kdelr2, Kdm2b, Kdm4c, Kera, KHDC1L, KIAA1143, Kidins220, Kif15, Kif2a, Kif3c,
Kif4-ps, KIF4A, Kifbp, Kifc3, Kitl, Klb, Klf11, Klf8, Klhdc1, Klhl24, Klk1, Klk12, Klk13, Klrb1, Klrc1, Klrk1, Knl1, Knstrn, Kpna2, Krt28, KRTAP10-11, Krtap11-1, KRTAP13-2, KRTAP13-3, Krtap24-1,
Krtap3-3, KRTAP4-12, KRTAP4-3, KRTAP4-5, KRTAP5-11, Ktn1, Kynu, L3mbtl1, L3mbtl4, Lama2, Lamb1, Lamb3, Larp4, Larp7, Lbx1, Lbx2, Lcn8, Ldb2, Ldlr, Lgals3, Lgals4, Lgalsl, Lhfpl7, Lhx9, Lig4,
LILRB5, Lipf, Liph, Lipi, Lipm, Lipt2, Lman1, Lmf1, Lnx1, LOC107987479, LPA, Lpar4, Lpar6, Lpin2, Lrif1, Lrp12, Lrrc10, Lrrc19, Lrrc52, Lrrc8b, Lrrc9, Lrrd1, Lrrk1, Lrrtm3, Lrrtm4,
Lrtm3, Lsm10, Lsmem1, Lum, Luzp2, Ly6g5b, LY6S, Lyg2, Lyve1, M6pr, Macc1, Mad1l1, Magea10, Mageb16, Mageb18, Mageb5, Mageb6-ps, MAGEC3, Magix, Malsu1, Manf, Maob, Map1lc3a, Map2k7, Map3k4,
Map3k8, Map6d1, Mapkap1, Mapre2, Marcol, Mastl, Pcm1, MBD3L5, Mbd6, Mbip, Mc2r, Mc3r, Mcts1, Mdc1, Mdfic2, Mdm4, Med12, Med19, Med27, Med28, Medag, Mef2c, Meig1, Melk, Mep1b,
Mettl17, Mettl21c, Mettl25, METTL2B, Mfap1a, Mfn1, Mfsd11, Mfsd12, Mgst3, Mib1, Mid1ip1, Mier1, Mindy4, Mindy4b-ps, Miox, Mknk2, Mlf1, Mlh3, Mlkl, Mmgt1, Mmp12, Mmp13, Mmp25, Mmp27, Mnd1,
Mocs1, Mogat1, Mogat2, Morc3, Morf4l2, Mospd2, Mpeg1, Mpg, Mphosph8, Mpo, Mppe1, Mpz, Mre11a, Mrgprx1, Mrnip, Mro, Mrpl11, Mrpl32, Mrpl35, Mrpl4, Mrpl41, Mrpl42, Mrpl50, Mrpl9, Mrps2,
Mrps21, Mrps33, Mrps35, Mrps6, Ms4a5, MS4A6A, Ms4a8a, Msantd5, Msr1, Msrb2, Mstn, Mta2, Mtcl3, Mtdh, Mterf1a, Mterf4, Mtfmt, Mtfr2, Mtnr1a, Mtpap, Mtrr, Mtx2, Muc20, Mug2, Musk,
Mvd, Mybbp1a, Mycbp, Mycbp2, Myh8, Mylk, Myo1e, Myo5b, Myrfl, Mzb1, Naa20, Naa35, Naalad2, Nalcn, Nanos1, Nans, Naprt, Nat10, Nat8, Natd1, Nbdy, Ncapg, Nckap5, Ncr1, Ndc1,
Ndn, Ndufa12, Ndufa2, Ndufa3, Ndufaf5, Ndufaf8, Ndufb1, Ndufb7, Necap1, Nedd9, Nefl, Nek4, Nek9, Neu4, Neurod1, Nfia, Nfkbiz, Nfxl1, Nherf4, Nhlh2, Nipsnap3a, Nlrp14, Nlrp4e, Nlrp9b, Nmd3,
Nme7, Nmt1, Nom1, Nop58, Nox4, Noxred1, Npb, Nphs2, Npr2, Nr1i3, Nr6a1, Nrde2, Nrk, Nrn1, Nsdhl, Nsfl1c, Ntaq1, Ntn1, Nuak2, Nubp2, Nucks1, Nudt1, Nuf2, Nup160, Nup37,
Nus1, Nutf2, NUTM2F, Nwd2, Oas1b, Ocm, Ocrl, Odad4, Odf2l, Ogt, Ola1, Olfm4, Olr1, Oosp1, Oosp2, OPN1MW3, Oprm1, Or10a2, Or10a3, Or10ad1, OR10AG1, Or10c1, Or10d3, Or10g3, Or10g6,
Or10g9, OR10H2, Or10q1, Or10s1, Or10w1, Or10x1, Or11g2, Or11h4, Or11h7, Or13a1, Or13c3, OR14A2, OR14C36, Or1b1, Or1d2, Or1n1, Or1s2, OR2A1, Or2a12, Or2a14, OR2A2, Or2a5, Or2ag2, OR2AJ1, OR2AK2,
OR2AP1, Or2h1, OR2J2, Or2l13, Or2t1, Or2t35, OR2T5, OR2T7, Or2v2, Or2w1, Or2w3, Or2y1, Or3a1, OR4A16, Or4a47, Or4b1, Or4c11, Or4c12, Or4c15, OR4C16, Or4c3, OR4C45, OR4C46, Or4d10, Or4d5,
Or4e1, Or4f17, OR4F29, Or4k1, Or4k15, Or4k2, Or4k5, Or4l1, Or4n5, Or4p4, OR4X1, OR4X2, Or51a7, Or51b4, Or51f1, Or51i1, Or51l1, OR51V1, Or52a5, Or52b6, Or52e2, Or52k2, Or52n2, Or52n4, Or52r1,
Or56a3, Or56a4, OR56B4, OR5AC2, Or5al1, Or5an1, Or5as1, Or5b12, OR5B2, Or5b3, Or5c1, Or5d18, Or5d3, OR5F1, OR5H15, Or5i1, OR5K2, Or5k3, OR5K4, OR5L1, OR5M1, Or5m11, Or5m3, Or5m9, OR5P2,
OR5P3, OR5T2, OR5T3, OR5W2, Or6b1, Or6b3, Or6c1, Or6c2, Or6c3, Or6c6, Or6c70, Or6c76, Or6f1, Or6k2, Or6k3, Or6k6, Or6n2, Or6s1, Or6x1, OR7A17, OR7D4, OR7E24, OR7G1, OR7G2, Or8a1,
Or8b12, Or8b3, Or8b8, Or8d1, Or8d2, OR8G3, OR8G5, OR8H3, Or8i2, Or8k1, Or8k3, OR8K5, OR8U1, Or8u3, Or9g4, OR9H1, Or9i1, Or9k2, Ormdl2, Otol1, Otud5, Otud6b, Otx2, Oxnad1, Oxsm,
P2ry1, P2ry13, P2ry14, Pacsin3, Padi4, Pank4, Parpbp, Pate4, Pbk, Pcdh20, Pcdha11, Pcdha2, Pcdha3, Pcdha4, Pcdha5, Pcdha8, Pcdha9, Pcdhac2, Pcdhb1, Pcdhb12, Pcdhb3, Pcdhb4, Pcdhb5, Pcdhb6, Pcdhb7,
Pcdhga1, Pcdhga10, Pcdhga11, Pcdhga4, Pcdhga5, Pcdhga7, Pcdhga8, Pcdhgb1, Pcdhgb5, Pced1b, Pcgf1, Pclo, Pcsk1n, Pde6c, Pdgfra, Pdhx, Pdia6, Pdpr, Pdzd11, Pfkm, Pfn4, Pgap1, Pgcka1, Phex, Phf11,
Phf5a, Phf6, Phgdh, Phtf1, Phyhipl, Pi15, Pi4k2b, Pias2, Pick1, Pigc, Pigg, Pigh, Pigk, Pik3c2g, Pin4, Pkd2l2, Pkhd1l1, Pkig, Pkn1, Pla2g12a, Pla2g2d, Pla2g4a, Plaa, Plcd4, Plcxd3,
Pld3, Plekha8, Plekhs1, Plg, Plin1, Plin4, Plk4, Plpp1, Plpp3, Plppr2, Pls1, Plscr1, Plscr5, Plxna2, Pmch, Pmel, Pml, Pnkd, Pno1, Pole2, Poln, Polr1a, Polr1f, Polr2m, Polr3d,
Polr3f, Popdc1, Pot1a, Potefam1, Pou2f2, Pou3f3, Pp2d1, Ppid, Ppif, Ppig, Ppil6, Ppip5k1, Ppm1g, Ppm1n, Ppp1ca, Ppp1cb, Ppp1r12a, PPP1R2B, Ppp1r3a, Ppp1r3c, Ppp3r2, Ppt1, Ppy, PRAMEF7, Prepl,
Prkab1, Prl, Prnp, Prox2, Prpf39, Prpf40b, Prpf6, Prps1l1, Prr18, PRR23B, Prrc1, Prrg4, Prss2, Prss50, Prss57, Prss58, Psd3, Psma2, Psma4, Psma5, Psma8, Psmb4, Psmc3ip, Psmd11, Psmd9,
Pter, Pth2r, Ptp4a1, Ptrh2, Ptrhd1, Ptx3, Pus7, Pyroxd1, Pzp2, Qtrt2, Rab18, Rab36, Rab38, Raet1e, Rassf9, Rb1cc1, Rbm11, Rbm22, Rbm25, Rbm41, Rbm44, Rbmx2, Rbmxl1, RBMY1D, Rbpms2,
Rcan2, Rdh16, Rdh8, Recql5, REG1A, REG1B, Rere, Resf1, Retsat, Rfc2, Rfxank, Rgs18, Rgs6, Rhag, Rhbdf2, Rhog, Rigi, Rimkla, Ripk2, Ripply2, Rlbp1, Rlig1, Rmdn1, Rmdn2, Rmnd1,
Rmp64, Rnase12, RNF113A, Rnf128, Rnf17, Rnf19a, Rnf43, Rnft2, Rora, Rpl27a, Rpl28, Rpl29, Rpl36a, Rpl36al, Rplp1, Rplp2, Rpp14, Rps27a, Rps6ka5, Rreb1, Rrh, Rsbn1, RSPH3, Rsu1, Rtca, Rubcn,
Runx2, Rwdd3, S100a2, S100z, S1pr2, Samd9l, Samsn1, Sap18, Sap30bp, Satb2, Saysd1, Cd36, Scart1, Scg2, Scgb3a2, Scn10a, Scn3a, Sco2, Scpep1, Scpppq1, Sdha, Sdhaf4, Sdr9c7, Sec23ip, Sec62,
Selenbp1, Selenoi, Selenop, Selenot, Sema3a, Sema3e, Sema4f, Septin11, Septin14, Serbp1, SERPINA1, SERPINA3, Serpina6, Serpina7, Serpina9, SERPINB1, Serpinb13, SERPINB3, Serpinb6a, Serpinb9, Serpini2, Sfswap, Sft2d1, Sh2d1b1, Sh3bgrl,
Sh3d19, Sh3rf1, Shcbp1, Shcbp1l, Shisa3, Shisa5, Shkbp1, Shld2, Shld3, Shoc1, Shroom3, Siah3, Sigmar1, Sipa1l3, Sirpb1a, Sirt1, Ska1, Skida1, Slc10a2, Slc11a2, Slc12a5, Slc13a1, Slc17a3, Slc17a5, Slc22a14,
SLC22A9, Slc23a1, Slc24a1, Slc24a4, Slc25a17, Slc25a30, Slc25a38, Slc25a5, Slc26a3, Slc26a8, Slc34a2, Slc35a2, Slc35a5, Slc35b2, Slc35f6, Slc35h1, Slc37a4, Slc38a1, Slc38a11, Slc43a1, Slc48a1, SLC60A2, Slc6a2, Slc6a20b, Slc7a3,
Slc9a4, Slc9a9, SLCO1A2, SLCO1B1, Slco1c1, SLCO6A1, SLFN12L, Slitrk1, Slitrk6, Smco1, Smco2, Smim12, Smim18, Smim40, Smim45, Smndc1, Smox, Smpd2, Smpdl3a, Smyd4, Snapc1, Snapc5, Snd1, Snf8, Snrpd2,
Snx11, Snx19, Soat1, Socs6, Sorbs2, Sox5, Sox6, Sp8, Spag5, Spag6, Spam1, Sparc, Spata13, SPATA31F1, Spata31g1, Spata31h1, Spata32, Spata7, Spata9, Spats2l, Spef2, Spice1, SPIN2B, Spink1, Spink13,
Spink5, Spink7, SPINK9, Spmip1, Spop, Sppl2a, Spring1, Sprr3, Sptlc3, Sqor, Srfbp1, Srl, Srms, Srp54a, Srpk1, Srpk2, Srsf4, SSX4B, ST20-MTHFS, St6gal2, St7l, St8sia3, Stat2, Steap4, Steep1,
Stimate, Stk24, Stk25, Stk31, Stoml3, Strc, Strit1, Stx19, Stx8, Styx, Sucnr1, Sulf1, Sult1b1, Sult1e1, Sult2a1, Sult6b1, Sumf1, Sun3, Susd6, Svil, Swsap1, Sycp2, Sycp3, Syp, Syt3,
Sytl5, Taar1, TAAR8, Tac2, Tada2a, Taf1c, Taf8, Tafa1, Tamm41, Tas1r2, TAS2R10, TAS2R13, TAS2R14, Tas2r142-ps5, Tas2r146-ps1, Tbc1d14, Tbc1d15, Tbc1d19, Tbc1d22a, Tbc1d7, Tbpl2, Tbx22, Tcaim, Tcerg1, TCL1B,
TCP10L, Tctn1, Tdo2, Teddm1a, Tefm, Tenm2, Tenm4, Polk, Tent5d, Tepsin, Terf2, Tes, Tesmin, Tet3, Tex47, Tfeb, Tfec, Tfrc, TGIF2LY, Tgm7, Thada, Themis, Thg1l, Thoc1, Thsd7a,
Ticrr, Tigd4, Timm17a, Timm8a1, Timm9, Tjap1, Tkfc, Tlr4, Tlr8, Tm4sf19, Tm4sf4, Tm9sf2, Tmbim1, Tmc1, Tmco2, Tmeff2, Tmem106b, Tmem126a, Tmem167, Tmem179b, Tmem182, Tmem192, Tmem207, Tmem213, Tmem218,
Tmem225, Tmem232, Tmem35b, Tmem45a, Tmem62, Tmem63c, Tmem69, Tmem70, Tmem74, Tmprss11e, Tmprss15, Tmprss7, TMSB4Y, Tmt1a, Tmub2, Tmx1, Tmx2, Tnfaip6, TNFRSF10D, Tnfsf15, Tnfsf4, Tnmd, Tnn, Tnr, Tnrc6a,
Tnrc6b, Tomm22, Tomm70a, Top2a, TP63, Tpgs1, Tprg1, Trappc13, Trappc3l, Trat1, Trdmt1, Trim16, Trim29, Trim31, Trim43b, Trim5, TRIM6-TRIM34, Triml1, Trmu, Trp53rkb, Trpc6, Trpm1, Trpm3, Trpm8, Tsacc,
Tsc1, Tsc22d2, Tshb, Tspyl4, Tsr2, Ttc27, Ttc4, Ttll1, Ttr, Tubb4a, Tubb4b, Tulp3, Tut7, Twist2, Txndc11, Txndc12, Txnl1, Tyk2, Tyrp1, Tysnd1, Tyw2, Ubap1l, Ubl4a, Ubp1, Ubr3,
Uchl3, Ucma, Ugcg, Ugt1a6a, Ugt1a7c, Ugt2a1, Ugt2a2, Ugt2a3, Ugt3a2, Unk, Upf3b, Uprt, Uqcrb, Uqcrc1, Ush2a, Uso1, Usp7, Usp9y, UTP14C, Uxt, Vamp4, Vdac2, Vegfd, Vldlr, VN1R4,
VN1R5, Vpreb1a, Vps25, Vps41, Vps45, Vps4a, Vsnl1, Vstm2a, Vwa5a, Vwc2l, Vwf, Vxn, Washc4, Wbp1l, Wdr17, Wdr36, Wdr47, Wdr6, Wdr7, Wdr72, Wdr74, Wdr77, Wfdc8, Wtap, Xbp1,
Xcr1, Xpo6, Xpot, Yipf4, Ypel1, Ythdc2, Zbbx, Zbtb12, Zbtb33, Zbtb8a, Zc2hc1b, Zc3h13, Zc3h15, Zc3h7b, Zcchc7, Zdhhc16, Zfhx4, Zfp146, Zfp207, Zfp212, Zfp239, Zfp277, Zfp329, Zfp414, Zfp536,
Zfp647, Zfp69, Zfp750, Zfp775, Zfp82, Zfp865, Zkscan4, Zkscan5, Zmym5, ZNF213, ZNF233, ZNF317, ZNF334, ZNF34, ZNF395, ZNF397, ZNF429, ZNF483, ZNF519, ZNF558, ZNF561, ZNF597, ZNF724, ZNF780A, ZNF845,
ZNF850, Zranb1, Zscan22, Zswim8
